Transcription factor: ZNF57 (zinc finger protein 57)
Species: Homo sapiens
Database: ChEA3 tissue library, fibroblast
Content: genes co-expressed with the factor in samples of this tissue

Co-expressed genes (300):
SNRPCP11, UBE2FP2, TAFA1, RP11-63E16.1, RP11-290I21.2, RP11-866E20.1, ALG1L3P, ZNF736P10Y, RP11-146B14.1, RPL23AP80, SRP68P2, RP11-707G14.8, AC254788.1, GUCA1A, RP11-100G15.7, RP11-49C9.2, RP11-30M20.1, RP11-215A19.2, RP11-777F6.3, ARL2BPP10, GDAP1L1, RP11-659G9.1, RP4-682C21.2, ATF4P1, ATF4P2,
BNIP3P38, RP11-266E8.2, RP11-536L3.4, RP11-114M5.3, HIGD1AP18, RPS7P9, RP11-449I17.9, SLC4A1APP2, RP11-496H1.1, RP11-646I19.1, RP11-282M16.1, AC006033.22, RP11-568K15.2, RP11-506B6.5, RPS27P16, AK6P1, CTD-2272D18.2, NENFP1, RP11-137D19.1, FAM177B, RPL7P43, TYRL, GSTP1P1, RP11-76N22.1, RP11-216N14.10,
CTD-2083E4.5, AC006153.3, RP11-631M6.3, RPL31P41, TBC1D26, LSM3P4, HMGCS1, AC092835.2, DUTP1, RP11-29H23.7, DDI2, SEM1P1, PNPT1P1, HMGB3P4, OR1J4, ZNF852, PIGFP1, FDFT1, CYP2D7, RPSAP16, AMN1, MTAP, SSX13P, SRPK1, RP11-220D10.1,
RP11-575G13.2, ZNF235, IRF2BP2, C22orf42, GS1-111G14.1, SLF1, RGS17P1, NAALAD2, ZNF718, GRB14, TRIM37, TFAM, FAM131C, BBS7, LDHB, AC006042.8, RPL26P30, TGIF2, KBTBD2, SLC25A13, WNK3, ADORA2A, C1DP2, RP11-6B19.3, FAM90A11,
H4C3, RP11-404K5.2, ZNF695, TTC19, AIRIM, PMS1, HNRNPC, NUP43, EFNA3, IMPDH1P10, EVI2B, TTC9B, TOE1, DCLRE1A, PRPSAP2, RMND5A, DNAJA2, TOB2P1, PRAMEF31P, AC114812.9, RP11-546M4.1, PGAP2, ABC13-48559800H2.2, TLE3, RP11-213G2.1,
ACVR1C, CTD-2561J22.2, VMA21, CDCA7L, TRAPPC6A, ZNF141, STRBP, PPP1R14C, ABHD10, ASAH1, RP11-1149M3.2, UQCRH, CCT6A, DYNLT5, RPL23AP36, ZNF429, AL513412.1, SLC2A3P1, RPL23AP3, HSPD1, MDH1, HTR1DP1, BBS4, NDUFB9, SPATA22,
RPL23AP59, BDH2, BANF1P2, FNBP1L, ZNF823, ZNF204P, UBXN2B, EIF2S3, SOX4, REM2, BMS1, GGCT, TTC21B, CRNKL1, HMGN2P18, NPM1, SULT6B1, PPIAP27, ZNF449, OXT, ZNF93, SET, ATP5F1C, AQR, PWWP2A,
SMG1P5, RP11-6L6.2, ORC3, SPDYE6, PHB1P9, RP11-1H15.1, RP11-719L21.1, STK24P1, COX6A1, CTD-2325K12.1, GTF2IP5, ANKRD10, CLCA3P, RP11-488L18.6, CHCHD3, CTD-2302E22.1, NDUFB4, PUS3, FABP3, PRDM1, TPM3P6, EIF4BP2, PLEKHA8, RP11-366M4.11, MEF2C,
IDI1, AC010904.1, RP11-963H4.2, C5orf58, ZNF630, TRDMT1, RP11-927P21.9, NIF3L1, FAM169A, PPIAP7, UBE2CP3, FTLP19, OR9Q1, CIPC, GUSBP9, TTI1, GOLGA2P4, ANKEF1, ATP5F1B, OR7E83P, AC124312.1, ELSPBP1, EIF3M, KDM1A, ANKRD46,
TEX15, BEX2, HNRNPA1P62, ZSCAN16, NPIPB11, NUP155, ZNF92, ENOPH1, TET1, PPP6R3, RP11-1174L13.2, FASTKD2, RGS2, RAN, NDUFS2, CTD-2342N23.2, FKBP1AP2, RPL21P109, NUP133, SEPTIN3, RP11-393N4.1, FDPS, PPP2R1B, IP6K2, PPIAP16,
SCD, RP6-186E3.1, HSPD1P8, HUS1, RPS27P25, CCT2, ZNF749, PRPF39, KDM4C, GLYATL1, ANAPC1, XRCC5, PEX11B, CDC23, ZNF43, NUP205, NDC1, RPL7P52, IGBP1P4, RP5-862P8.3, ACSBG2, CTC-431G16.3, ZIK1, TGS1, WDHD1,
RP11-185N2.1, H1-7, RPIAP1, PKIA, PPIL1, RP11-613C6.4, PPIA, ZNF525, OR2D3, RP11-762I7.5, SEMA4G, CTA-242H14.1, GTF2H2C_2, AC109631.1, TRIM24, IPPK, OTUD3, JMY, RHBDF1P1, HOMER1, EIF4A2P5, AC011043.1, CTD-2210A23.1, HSP90AB1, RP11-438L7.3
